Chemokine signaling pathway
Homo sapiens, miEAA, miRPathDB KEGG mature

microRNAs (54):
hsa-let-7a-5p hsa-miR-1-3p hsa-miR-124-3p hsa-miR-125a-5p hsa-miR-126-3p hsa-miR-1268a hsa-miR-1268b hsa-miR-127-3p hsa-miR-133b hsa-miR-135a-5p hsa-miR-138-5p hsa-miR-139-5p hsa-miR-143-3p hsa-miR-146a-5p hsa-miR-148a-3p hsa-miR-148b-3p hsa-miR-155-5p hsa-miR-181a-5p hsa-miR-184 hsa-miR-195-5p hsa-miR-199a-5p hsa-miR-200b-3p hsa-miR-200c-3p hsa-miR-203a-3p hsa-miR-2054
hsa-miR-223-3p hsa-miR-224-5p hsa-miR-23a-3p hsa-miR-23b-3p hsa-miR-27a-3p hsa-miR-29a-3p hsa-miR-29b-3p hsa-miR-365a-3p hsa-miR-409-5p hsa-miR-422a hsa-miR-4315 hsa-miR-451a hsa-miR-4539 hsa-miR-4643 hsa-miR-494-3p hsa-miR-497-5p hsa-miR-5089-3p hsa-miR-525-3p hsa-miR-550a-3p hsa-miR-5692b hsa-miR-5692c hsa-miR-585-3p hsa-miR-642b-5p hsa-miR-663a hsa-miR-6816-3p
hsa-miR-7-5p hsa-miR-708-5p hsa-miR-891a-5p hsa-miR-9-3p
